Gene list: endosome lumen
Species: Homo sapiens
Database: Harmonizome dataset COMPARTMENTS Text-mining Protein Localization Evidence Scores
Description: The volume enclosed by the membrane of an endosome. (Gene Ontology, GO_0031904)
Set type: cellular component
Association: protein-cellular component associations from automated text-mining of biomedical literature
Measurement: association by text-mining

Genes (39):
- ATP7B (ATPase copper transporting beta)
- SNX16 (sorting nexin 16)
- SLC15A3 (solute carrier family 15 member 3)
- ATP7A (ATPase copper transporting alpha)
- PLPP6 (phospholipid phosphatase 6)
- VPS4A (vacuolar protein sorting 4 homolog A)
- CLCN3 (Cl-/H+ antiporter 3)
- ERAP2 (endoplasmic reticulum aminopeptidase 2)
- CHMP5 (charged multivesicular body protein 5)
- SLC15A4 (solute carrier family 15 member 4)
- SLC9A9 (solute carrier family 9 member A9)
- CD207 (CD207 molecule)
- NPC1 (NPC intracellular cholesterol transporter 1)
- NPC2 (NPC intracellular cholesterol transporter 2)
- VPS36 (vacuolar protein sorting 36 homolog)
- VPS25 (vacuolar protein sorting 25 homolog)
- SLC9A6 (solute carrier family 9 member A6)
- ACVR1B (activin A receptor type 1B)
- RIPK2 (receptor interacting serine/threonine kinase 2)
- USE1 (unconventional SNARE in the ER 1)
- ELL (elongation factor for RNA polymerase II)
- PSMB10 (proteasome 20S subunit beta 10)
- CYBB (cytochrome b-245 beta chain)
- VPS35 (VPS35 retromer complex component)
- SORT1 (sortilin 1)
- NOD1 (nucleotide binding oligomerization domain containing 1)
- ATP6V0A1 (ATPase H+ transporting V0 subunit a1)
- HGS (hepatocyte growth factor-regulated tyrosine kinase substrate)
- PARP1 (poly(ADP-ribose) polymerase 1)
- CD1D (CD1d molecule)
- VDAC1 (voltage dependent anion channel 1)
- TSG101 (tumor susceptibility 101)
- NOD2 (nucleotide binding oligomerization domain containing 2)
- LDLR (low density lipoprotein receptor)
- PCSK9 (proprotein convertase subtilisin/kexin type 9)
- IGF2R (insulin like growth factor 2 receptor)
- DNAH8 (dynein axonemal heavy chain 8)
- LAMP2 (lysosome associated membrane protein 2)
- FURIN (furin, paired basic amino acid cleaving enzyme)
